# episodic mitochondrial myopathy with optic atrophy and reversible leukoencephalopathy

Organism: Drosophila melanogaster
Source: Alliance of Genome Resources disease annotations
Evidence codes: IEA electronic annotation

A multiple mitochondrial dysfunctions syndrome characterized by childhood onset of progressive muscle weakness and exercise intolerance, with episodic exacerbation, that has material basis in homozygous mutation in the FDX2 gene on chromosome 19p13. Additional more variable features include optic atrophy, reversible leukoencephalopathy, and later onset of a sensorimotor polyneuropathy.

Associated genes (1):
- Fdx1 (Ferredoxin 1): implicated via orthology, IEA based on FDX2 (Hsa)

Identifier: DOID:0070734
Synonyms: Episodic mitochondrial myopathy with or without optic atrophy and reversible leukoencephalopathy; MEOAL; MMDS8; Multiple mitochondrial dysfunctions syndrome 8
Parent terms: is a autosomal recessive disease; is a multiple mitochondrial dysfunctions syndrome; is a optic atrophy; is a mitochondrial myopathy; is a Leukoencephalopathies
